Influenza A virus (A/Hong Kong/1073/99(H9N2)) Hemagglutinin (gene: ha)
Homo sapiens, Enrichr library Virus-Host PPI P-HIPSTer 2020

Set type: human proteins that interact, or are predicted to interact, with a virus or viral protein
Resource: http://phipster.org/

Genes (25):
VPREB3, B2M, ATM, BAG3, IGSF8, ELAVL1, YWHAQ, YWHAH, SFN, YWHAB, VCAM1, SRC, STAT3, BRCA1, TPM4, YWHAG, GRB2, APP, YWHAZ, STAT1, TUBA1A, FN1, YWHAE, CD8A, ESR1
